Organism: Homo sapiens
Source: Gene Ontology annotations
Aspect: biological process
Evidence codes: IDA direct assay; IEA electronic annotation; IGI genetic interaction; ISS sequence or structural similarity

Genes annotated directly (9):
- LGALS9 (galectin 9): involved in, IDA PMID:20209097
- XCL1 (X-C motif chemokine ligand 1): involved in, IDA PMID:18832695
- THBS1 (thrombospondin 1): involved in, IEA
- MYB (MYB proto-oncogene, transcription factor): involved in, IEA
- CD46 (CD46 molecule): involved in, IDA PMID:12540904
- PTGS2 (prostaglandin-endoperoxide synthase 2): involved in, ISS PMID:9630216
- SERPINF2 (serpin family F member 2): involved in, IDA PMID:17958745; IDA (occurs in fibroblast) PMID:20008146; IEA
- FERMT1 (FERM domain containing kindlin 1): involved in, IEA
- CD200 (CD200 molecule): involved in, IGI with UniProtKB:P21272 (occurs in macrophage) PMID:26670206

Complexes and other annotated entities (1):
- Amyloid-beta protein 42 oligomeric complex: involved in, IDA (occurs in microglial cell) PMID:28912710

Further genes annotated to more specific terms (7):
- ATP6AP2 (ATPase H+ transporting accessory protein 2)
- BMPR1A (bone morphogenetic protein receptor type 1A)
- CREB1 (cAMP responsive element binding protein 1)
- LUM (lumican)
- MIR149 (microRNA 149)
- SERPINB7 (serpin family B member 7)
- SMAD3 (SMAD family member 3)

GO term: positive regulation of transforming growth factor beta production
Any process that activates or increases the frequency, rate, or extent of production of transforming growth factor-beta.
Identifier: GO:0071636
Synonyms: positive regulation of TGF-B production; positive regulation of TGF-beta production; positive regulation of TGFB production; positive regulation of TGFbeta production; positive regulation of transforming growth factor-beta production
Parent terms: is a positive regulation of cytokine production; is a regulation of transforming growth factor beta production
Regulates: positively regulates transforming growth factor beta production
Child terms with annotated genes: positive regulation of transforming growth factor beta1 production (4); positive regulation of transforming growth factor beta2 production (1); positive regulation of transforming growth factor beta3 production (3)
